Organism: Homo sapiens
Source: Enrichr library Jensen DISEASES
Set type: genes associated with a disease
Resource: http://diseases.jensenlab.org/

Genes (10):
- CREB3L2 (cAMP responsive element binding protein 3 like 2)
- SOX21 (SRY-box transcription factor 21)
- YEATS4 (YEATS domain containing 4)
- IGFN1 (immunoglobulin like and fibronectin type III domain containing 1)
- CLEC18C (C-type lectin domain family 18 member C)
- SRSF10 (serine and arginine rich splicing factor 10)
- CLEC18A (C-type lectin domain family 18 member A)
- MYOG (myogenin)
- TSPAN31 (tetraspanin 31)
- PRAMEF13 (PRAME family member 13)

Set: Liposarcoma
